Organism: Homo sapiens
Source: Harmonizome dataset ENCODE Histone Modification Site Profiles (part 3 of 4)
Set type: histone modification site profile
Association: gene-histone modification site profile associations by modification of histone near gene in cell line
Measurement: histone DNA-binding by ChIP-seq

Genes, continued:
MIR1236, PECR, KLC2, NXF1, DSEL, KLHL10, ECHS1, ATP6V0A2, GPS1, ARHGEF7, CBR4, AFG1L, HERPUD2, PHOSPHO2-KLHL23, DDX6, ADRB2, HNF4G, PCBP4, ARMCX4, NAXD, GNRHR2, RUNX1, DSG2, HMGCR, MED7,
NPY6RP, LOC100507462, MYL12A, ROBO3, HERC2P3, RSL24D1, PREX1, NDUFB6, ANG, FAM184B, PDGFB, HNRNPF, EPOP, KCNIP2, BTBD6, AFF4, ARHGAP11B, GOLGA5, CLSTN3, NPHP3-ACAD11, KDM3B, KLHDC7A, CORIN, LOC100130950, BPNT2,
FTX, RANBP6, POLR2J, ANKRD52, DBR1, DOCK1, PRNP, CYP4F11, COL4A6, MIR137, DNAJC6, ACAT2, LDAH, FABP5, PGCKA1, CRLF3, RAB31, DUSP11, PDSS2, FNIP1, PPIG, LSG1, CEP290, ACOT9, MXRA8,
ESAM, GRID1, ICA1, DCAF5, RASGEF1A, NSL1, METTL18, MIR4488, DNAJC25-GNG10, PIDD1, MSX1, MCAM, CEACAM1, ALDH16A1, PTPRK, NOG, IL22RA1, BLCAP, ADM2, KCTD2, CRYM, BCL10, PFDN4, NUDT13, SLC66A2,
MAFB, EMC1, FGFR2, MAP3K3, CALML4, ASPG, MSI2, RNPS1, COX7A2, PRPF8, SCG3, CFAP418, RNF103, POLR1G, GNG5, BAZ2A, PSMG2, MIR3610, FKBP7, PCDHGB7, MIR636, PRR13, FTCDNL1, DMAC2L, GDI2,
KDELR3, FMO5, HMOX2, NPPC, PRKG1, GTPBP3, LOC554223, RNF31, B3GAT2, P3H1, CRYL1, MT1DP, LRP11, LYRM4, NPDC1, CD2AP, ARHGAP33, PRIM1, JUNB, SLEAR, LOC100507557, KRCC1, CCDC81, RHOF, FIP1L1,
RPL23AP82, MRPL48, AXL, PRKCD, DCN, CBLN2, SEC22B, KNDC1, ANP32B, MTSS1, PLEKHH1, AFF2, ABHD17A, IL12RB2, LTV1, MIR658, LOC100128398, LARP1B, KLHL29, HSPA7, SLX9, MLLT10, FSD1L, EGOT, HCN4,
CFAP263, OASL, DLG2, HEXIM2, PTPRU, NFATC4, HDAC4, AMPD2, ASTE1, PRPF39, IGFBP1, ARIH1, ATXN3, MARCHF2, MCM8, ATP6V1C1, PRSS3, CBX7, ABRAXAS2, H4C12, GTPBP2, KLHL15, JAKMIP1, DUSP28, MTUS1,
SPACA9, FEZF2, CDCA3, MBLAC1, CROT, CD44, BARD1, CNKSR1, COL4A3, KRT23, ORC4, CCDC88C, FAM114A2, B3GALNT1, ARGLU1, KCP, BIRC2, PWWP2B, HOGA1, BET1, OR2L13, PGM3, CRIP2, LSM11, GDF11,
NRF1, COMMD1, GXYLT2, PCDHGA9, NUAK2, MYO1B, CLN3, RPAP3, ETNPPL, EIF3E, LOC399815, CTBP1, IGFBP3, GPS2, CHMP1B, MMP2, OTUD3, DPP4, ECEL1, GPRIN1, LPCAT2, NAV1, ARHGEF2, BTF3L4, LRP6,
SAMD11, FAM66C, GTF3C1, DRG1, LOX, ARHGEF28, MUC1, SCRN3, COMTD1, BICD2, NBPF15, RPS11, MORN1, NUDT9, MGC72080, C6orf52, PRCC, PIBF1, CLIP4, PCBP2, PYCR1, MINAR1, ATP5F1A, COA4, ADAT1,
KCNN2, FIGN, LPP-AS2, MOB3C, COPZ2, PRDM2, PSMA5, PPP2R5A, RAP2A, PUS10, RAB3IP, NUP153, GRHPR, HNRNPH3, CDC25B, RGS6, CHST12, C6orf141, PDE7A, LAMP1, KDM6A, MGRN1, ACTR3B, EIF2S3, MARCHF9,
ACCS, PHLPP1, FAM219B, GABRA2, MIMS1, RDH13, NFIA, CNIH1, CTSL, PJA1, RNF141, KLHL34, CNTNAP2, CDNF, GABRB3, PLA2G6, RAP1B, POLL, DNMBP-AS1, QARS, NXPH3, PLEKHB2, NANP, MORN2, ADGRE5,
PPIA, KPNA5, HIVEP1, PTPN9, TMEM272, GLOD5, MIR4453, NID2, CCDC88A, ANKRD24, SCN3A, CENPF, POLG, LRRC56, CDCP1, NELFCD, FBXL21P, ADAMTS10, IMP4, GORAB, CHMP4B, COX7B, ATP2B4, PAFAH2, CEP63,
LOC100128531, KCNQ5, PACS1, B4GALT7, PTPRO, GREB1L, INTS6, RPL7, FAM133B, LOC284865, MYG1, INPP1, MEPCE, MAT2B, GABPA, HMGA2, MIR3684, PIP4K2C, LOC100505666, RPL12, HACD1, ARID2, DDX47, GABRB2, DDX39A,
GPR75-ASB3, RNF145, ANKZF1, GINS4, LRRC34, L3MBTL2, EIF3M, CETN4P, CASKIN2, MAP9, LOC339803, RPF2, CYP2U1, LOC100288911, MCM3AP, RAB3GAP1, ORC5, PRPF40B, GPR137, IFIH1, ACAA1, KBTBD7, LINC00115, ARL2-SNX15, GNPNAT1,
FBXO3, NOVA1, CEP192, LRTOMT, MMP24, NAALADL2, PIP5KL1, LOC100507564, LINC00273, MIR4526, INO80, CHD9, NPHP3-AS1, BTG1, ATP5F1D, MCC, RRM1, PCDHGA10, SDC3, LONP2, PPP1R1A, MRPL38, MICOS10-NBL1, CAPN6, CYP11A1,
NMI, FRMD4B, RYR2, FBXL2, MAF, NLK, MMACHC, LRCH1, MARCHF8, CYB5B, KIAA0232, PHF21A, MLLT1, FAM66D, BLOC1S1, TNFRSF10A-DT, DTD1, DTYMK, PHGDH, METRN, MAD2L2, ARFIP1, DCTD, EPHA4, RSPH14,
GJD3, CFAP77, HPDL, ANKRD34A, ASH2L, C1RL, NUP43, SCO1, POLR2B, LIG4, MCTS2, PSMD3, KBTBD2, MRPL20, PTPN18, LLGL2, RPS12, EID1, RIOX1, MRAS, MIR3936HG, DNAH3, MRPS5, DAPK1, PHETA1,
HEYL, FLJ36777, FLNB, SAMD8, ARHGAP8, KCTD7, LOC100130691, MED13L, DPYS, MXRA7, MEF2D, GLRX2, GLDC, LARS2, RAB33B, MRPL35, CYBC1, MANF, CLK1, MRPL19, NR0B1, PLAT, CENPQ, EIF4E, ANKRD20A4P,
FAM53B, CD55, MIR1538, BORA, CPLANE1, AK5, GORASP1, ITPK1, OXSR1, RIMKLB, CHMP4C, MVB12A, MIR4733, HOXA6, GRM7, AMER2, NR1H3, IRAK1BP1, PLCG1, GRSF1, SACK1F, GSTM1, ATXN7, GLB1L, GRHL3,
DHRS4L2, EMP3, PRR19, BLNK, CLPSL2, AKT1, MAPK9, HSP90B1, PRR7, TENT5D, H2BC12, CENPU, FRMD4A, GDPGP1, CDC73, POLR3H, IFI6, MIR3189, DDX24, MIPEP, RNF187, GTF2A1, CPS1, LMBRD2, RPL11,
FAM32A, RPP40, COG1, APOE, OTULIN, CAMK1D, PIK3AP1, NAA16, GBP1P1, G3BP2, RNF34, RNF138P1, PRKAG1, BRI3BP, LRATD1, PIAS4, PEX7, RNF181, GABARAPL1, NOL3, DYNC1LI1, RSPH4A, NSMCE3, GIPC2, MIR611,
CDHR1, H3C2, RNU12, RNU11, ACOT13, KDM2B, NISCH, SMIM26, ACOT7, DYNC1I2, PIGL, CCNL2, CYP26A1, AIF1L, DEPDC4, BANF1, RFXANK, MDFI, DOC2GP, CEP95, CPEB2, NDUFB2, FBXO38, FBRSL1, KLHL9,
LRRC8C-DT, RHPN2, POU4F1, CDK7, LPL, REEP6, MFSD12, EIF3F, PA2G4, ABCA12, ADI1, NUAK1, KCTD14, CBR3, ATF7IP2, BRF1, NANS, RNF123, NFRKB, NFIX, FGF18, PRSS8, PNMA8A, GAB3, RPS15A,
MMP25, EIF4A1, AP1AR, ORMDL3, NKX2-8, DGKQ, EFNB1, SARDH, GFRA2, CCDC68, ADM, PEF1, ITPKB, KCNAB2, CTBS, GYS1, MIR3649, GNG12, CBARP, DUS4L, COL22A1, FNDC3A, CMSS1, KIAA0586, NDRG1,
RILPL2, IL17RE, KAT6B, ESRP2, MIR3197, CDHR2, MOK, PCDH9, FCHO1, PREB, HIGD1A, OSBP2, FUNDC2, GSX2, LHFPL1, ARMC3, DCP1B, DIRAS3, ENKD1, CSRNP3, GRIK1, RCOR3, ITIH5, RTCB, RAB34,
ITGBL1, FEZ1, LOC100506804, BTC, FAM120B, MTMR1, RABL2A, ITGA5, LOC100288181, CENPK, C20orf144, CDH18, ARHGDIA, HACD4, DIP2A, KIAA0930, OCLN, DCDC2, ABCD3, DIPK1A, C19orf73, EEA1, NCOA3, SDHAF4, CDKN2A,
FRG1, DGAT1, POMC, LOC113230, EPB41L5, ANO6, DDOST, SCARNA12, GTPBP4, EVI5L, BTN3A3, NPY5R, PTPRF, DPCD, PDGFA, PRKAR2B, KAZN, AAGAB, BUD13, LRP2, REEP1, CCDC167, APOA1, MTX2, PKN2,
MLEC, PRMT3, RBM27, CAP1, GCC1, GABRA1, DTX3, CCDC97, DEUP1, CORO1A, ACOT12, BLVRA, QTMAN, MFSD1, HIRA, RHEBL1, COL6A5, GREM2, FXYD5, GLYR1, DHRS7, CSDC2, MTFR1L, GAPDH, C1orf122,
PTCHD4, SAPCD2, PDS5A, PSPH, FLJ13224, NECTIN1, CDRT15P3, FBXL19, GCKR, RBM10, MIR34B, RNU6ATAC, NR1D2, ALPK1, DAP, TMEM267, BCL7B, GPAM, PIGT, RBMX2, DGAT2, MCM3AP-AS1, ECD, SDC1, MIB1,
NBEAL1, LRRC8E, MIR320C1, LOC646999, VCF1, PEX11A, CWH43, ISCU, NCAPH2, PC, ETV5, CLTB, ACSM2A, PNPLA3, LOC643542, KCNH1, MIR17, PJVK, BCAR3, GPRC5C, GNG2, PHF24, DCLK1, MIR3188, AGAP3,
OSCAR, C1orf21, CPNE7, GCLM, CALCOCO2, PIGU, HEATR5B, FAM201A, BCAP29, GRPEL2, EOLA2, AHCTF1, PIGY, CCNI2, ELMOD2, C1QTNF6, EIF4G1, CGNL1, FOSL2, HPCAL4, FIBCD1, LMAN1, PNPO, NTAN1, ATPAF2,
OSBPL8, DZIP3, RAE1, LRRFIP1, PIM3, NAP1L5, NIPSNAP1, ACSL3, EPCIP-AS1, RPL28, CFAP91, KPNB1, PRKRA, EIF4G2, AURKAIP1, AKR7A2, RIMS1, SDE2, IBTK, PPP5C, PSMD14, MIR3656, OLFML3, EMX2OS, ITPA,
PAIP2, INSYN1, LOC100288069, RNF19B, PRDM1, EXOSC10, HNRNPA0, AGTRAP, CDKN2B, PGM2, ASCL1, CNOT6L, DAW1, ARHGEF40, KTN1, NME9, NFKBIZ, CLSTN2, APOOL, ADAMTS16, DDX20, IDE, DROSHA, ACRBP, PTPN6,
ABCA11P, MMP16, PIGG, RBMS3, ARMC6, ELOVL5, BLOC1S1-RDH5, ANKRD9, ADGRF1, PARVA, CUL2, PMM2, KCNN3, LOC100499489, MIF4GD, PCDHGA1, BBS12, PEX26, CYTL1, LRRC19, ADH6, GALK1, EIF4EBP3, ELL, PHF10,
HMOX1, PPM1J, CALD1, APMAP, CLDN23, PCDH19, CDK5R2, F3, MCTP1, LOC100132356, CEP126, IL7, RNF214, CSTPP1, CRYGN, POMK, NADK, FAM222B, CCDC74A, MAGEF1, POR, AMACR, RNF115, RPS24, EXOC6B,
PSMB2, BACE2, GOLPH3L, DVL1, IFNAR2, ADAMTS20, BCL2L13, MYH9, MOSMO, GTF2IRD2B, LGI2, KIAA1958, PRDM6, ECM2, DPY19L2P2, MAST1, AKT1S1, ALDH8A1, H2AX, ABCB7, DMGDH, AKR1B1, DCBLD1, LAPTM4A, SCML1,
PCNX1, LOC100379224, B3GALT6, KLHDC3, MGC45800, MAPDA, HIKESHI, NFE2, IFFO2, NXN, CYP1B1, LRRC37A3, RNF26, CPNE4, PCYT2, ALK, PRUNE1, ZBED8L, LRP1B, CDK2, ADAMTS7, LETMD1, HBQ1, CALU, LPIN1,
PUDP, PPP1R9A, IFITM2, POGK, ATP8A2, ANO10, ADAMTS6, LY75, NDUFAF2, HADH, NEDD4, JADE3, CRACR2B, KDELR1, DNM1L, RRN3, EYA1, RNF24, DNAJC28, CENPW, NETO2, BDKRB2, B3GALNT2, HOXA10-HOXA9, MRTFA,
DHRS4-AS1, GNRH2, LRP4, METAP1, NUDT16, RABIF, RESF1, PDF, RRBP1, DNM3, POLR1C, ATP9B, CPXM1, MAOB, HELLS, MST1P2, ARSI, IL12A, C12orf60, DPYSL3, FAM221B, RHOA, DGCR8, DAPK2, LUM,
MT1E, FAM111B, GALE, LOC100134368, CERKL, PPP1R21, MYORG, FN3K, MUTYH, RASL11A, FREM3, BIRC5, MRPL10, CBLB, CALY, LIMK1, MRPL52, NTN4, GCA, CMBL, HTR1E, RCAN2, DDX50, ISCA2, CHL1,
ISOC1, EMC7, CALCOCO1, ECHDC2, ITSN2, ELOVL2, NALF2, RPUSD2, SACS, OAT, COL19A1, BTN2A3P, FAM161B, PPP2R3A, MBD3, NID1, DAB2, PSMD9, CRACR2A, EFHD2, LINC00467, NDUFV3, EIF2A, NUP58, MRPL36,
BICRA, PAG1, NDST4, FBXO43, ALS2CL, ITPR1, MIR596, LMO1, BRAT1, CPQ, ADGRL2, RGL2, AP4S1, CYBA, MIR22, GJC3, HGD, POLR2D, DPY19L1, CUL5, BEND5, MIR554, MORF4L2, EXOSC6, DFFB,
CCT4, LIN7B, MIR99AHG, FUNDC1, RNF126P1, BSPRY, FBXL6, SCLY, NKAPL, HPCAL1, BICD1, RLIM, PCCA, MFSD2B, JPH1, CCN1, ARHGEF25, FAM229B, HTR7, HCAR1, COX6A2, IMPDH1, GUF1, ANKRD18DP, ADNP2,
CEP295, LRRC58, CAPN10, CAMSAP2, BCAS4, DNAJC17, FUT9, ENOPH1, FUT4, CXXC5, CEP72, SAP30L, MIR3191, RPA2, DCAF7, RMDN1, ALG9, CLTC, ANKS6, NOL4L, PAN3, DRC2, PTTG1, QDPR, ELAVL3,
JAG2, EFR3B, FBXL14, EPS15L1, ALPL, MAP7, MPDU1, FDPS, LCN12, CCDC170, CDC16, PRICKLE2, RFXAP, CREM, ERCC6L2, MICALL2, GDNF, AAMP, PYCARD, ARMH3, MIR4479, POLR1D, POGLUT2, LOC730101, ASB13,
NR1D1, BYSL, CDK5RAP1, CAMTA2, CLXN, NPLOC4, PRPS1, ARSG, FSCN1, FN1, HPS3, GABRA4, MIR141, CA5BP1, PTH2R, DOCK6, GSPT1, FOXO4, BTN3A2, RFFL, PEX16, FARSA, DNAJB2, NOD1, LOC100131347,
LOC100288846, PHRF1, CD302, DYDC1, FAM86B2, KCNK12, RPLP2, RP9P, KCNJ5, GPR75, FBXO36, PDZK1IP1, PFN4, CSNK1A1, PCSK6, ISL2, MKLN1, COQ3, PRR15, PEX19, GTPBP10, RABL6, POMGNT2, LIAS, BNIP2,
PIGC, DHRS4L1, LDHC, BAIAP2L2, RPS25, HCFC2, MPLKIP, PSMA2, COG6, MOGAT1, PHAX, LOC389247, LRRN3, PELP1, GLRA2, PMS1, NT5C3B, RDH5, PXMP4, NOL8, MRS2, LOC100128239, RCN3, CPSF2, ONECUT1,
PKM, ATP2A1, MYO7B, LOC100507250, AQP4-AS1, CSPG5, PIK3R4, HEXA-AS1, NFIC, MIR3652, DUSP1, PRIM2, CPAP, FAM177A1, EXOG, EIF3G, CHTF8, NIPA2, HSD52, AGRN, CFAP97D1, ITGA9, CARS1, CCDC159, MAL2,
COG8, LYRM7, INAVA, C10orf95, BPHL, ABO, FAXC, HSD17B2, CA2, PRRG4, B4GALNT1, AK4, MSANTD4, SDC2, FUT2, RPL38, DENND6A, MYBL1, ANO3, BDNF, NDRG3, PGS1, DHRS4, RPL7A, CRAMP1,
TOGARAM1, PDGFD, NRBP2, CILK1, NR1H2, NOP58, GINS1, GPSM1, NCOA7, FGD3, COMMD4, RPL13AP5, RTN4, ITGA10, PUS3, PCMT1, SAMD14, LMNTD2, NRROS, RHCG, NAP1L4, C2orf42, PREX2, MISP, ITGA2,
CYCS, CCDC126, RPS10, MRPL2, PCID2, MGST1, RSBN1, PDIA3, EBPL, GARIN5A, MIR196B, LOC100505549, NABP1, B3GNT3, INVS, GLRA3, FBXO5, ARID3B, CCDC121, HTT, ADPRM, AMD1, RFC2, CDKN2A-AS1, PGM5,
ALOX5, CBX3P2, OGFR, RPL7L1, GADD45B, RHEX, FAM167B, CFAP68, CCDC14, AP1B1, MAP3K1, RAPGEF2, RASL11B, ANKRD20A8P, CEP85L, FAM50B, ING1, IGF2BP2, MECOM, RPL26, PTMS, LINC02381, LCA5L, GREM1, MAPK1,
CXCL5, DHX33, LOC155060, DOP1A, PSMA4, GOLM2, PICALM, MTHFD2, MIR3180-5, ADAMTSL3, EPSTI1, ATP5MC1, MIR2861, PRKAA1, CD109, PPIF, PDXP, GNAZ, AK3, JAK3, RALGAPB, DNAJB12, SLC61A1, FHIP1A, AGAP11,
RNF114, GPD1L, RNASEH2C, H2BC21, ALOX12P2, BIVM, MZT1, FOXRED1, MRPS28, KANK2, PLK3, PCDHA2, FARS2, CIMIP2C, CD8A, ACTL6A, HIBADH, MIR4634, DOK5, EMD, ITGB6, NUDT2, BRK1, JPX, BMAL1,
CEP83, SCN1B, PDK1, LOC730668, DISP3, E2F3, ATP6V1A, ARHGAP18, GSK3A, NECAB1, MAPK11, CDC20B, MACROD2, HEY2, LGR5, METTL1, NOL4, LRRC41, CC2D1B, BLMH, MRPL34, MAPRE1, OAS3, AMPD3, LOC100506746,
C19orf48P, ALDH18A1, RPP38-DT, POMT1, FAXDC2, EXOC8, NSUN7, LAMB1, CSNK1G1, NMNAT2, APOC1P1, CACUL1, PLAGL2, ATP6V1C2, DDX60L, KIF13A, EOLA1, PID1, HNF1A, GALNS, ACTN3, TASOR, SELENOI, N4BP3, C6orf89,
RPL27A, MIR3185, FAM234A, RASSF6, DHRS13, MIR4657, RRP15, ACAD10, MXD1, LRRC46, MPPED2, DNAAF19, PCDHGC4, SCARF2, APPL2, AK8, PROX1, DNAJB14, LOC401052, DPY19L2P4, POLR1A, MIR550A1, FOXC1, C3orf18, KXD1,
FKBP1A, PAX2, LYSMD3, HSCB, ARHGAP20, MARCKS, POC1A, RPS2P32, PLSCR1, H4C16, MED4, DENND1B, ISM2, CDS2, MIR125A, GAL3ST4, DACT3, HSP90AA1, LOC646626, MEF2B, QPRT, NOTCH3, HNMT, LIPT2, NEIL3,
HOATZ, PARP6, PBRM1, CLHC1, LINGO1, MARK4, SAMD9L, AP1S2, LEPROTL1, PNPLA2, EMB, SCUBE3, CACNA1D, DCP2, NPHP1, SCAF1, GNA11, DUSP6, ACTB, CCDC102B, RAD51B, BBS2, DMTN, LRRC42, FHL1,
PRDX4, FBLN5, PROSER3, MAGEE1, COMMD7, RANBP3L, PAPOLG, GDF7, OTUD1, GUSBP5, SCN5A, SAMHD1, EMC6, PTOV1, DNAJC18, LOC728024, PPIL1, NFYB, MIR3143, DAAM1, NAGLU, LOC100506083, ABCB9, LRRC23, GPC4,
CYFIP2, ANKRD34B, DOCK8-AS1, RUNDC1, NQO1, CHFR, PHB1, FZD2, MC5R, LORICRIN, ILRUN, CFAP46, RSPH1, B3GNT9, DSC3, PPDPF, IKZF1, CHMP1A, DSN1, NGF, ETS2, NIN, CHD3, RTTN, CADM2,
EARS2, SCARA3, FBXL5, KRT8, FRAT2, PRKDC, HEBP2, RCOR2, ARHGEF12, AGFG1, C11orf91, NEGR1, HBEGF, AZIN1, MARCHF1, PM20D2, GNAS-AS1, PTEN, COX6A1, CCDC127, ARID1B, PDIA5, APOC1, CTC1, E2F8,
MBD1, GPR19, EXD3, CYSRT1, RIC1, EIF4B, IKBKE, CXCL8, RAP2B, FNDC8, B3GNT4, GPR180, BCL2L1, MFAP3L, LINC00494, FAF2, ANKH, HDAC8, AKR1E2, MED12, ERO1A, BICDL1, LRP12, BRMS1L, DCTN4,
CDC5L, LIG3, NUDT7, RAB11A, GGPS1, RNF166, GSC, SLC75A1, FBXO44, CCDC12, PRPF6, DPP7, ADCK2, DNAAF5, EID2, ROBO1, MIRLET7BHG, LINC00652, ING5, ACP2, CLSPN, DDA1, NSMAF, EML3, NDUFA3,
MAP2K2, HAUS4, CRY1, GALM, DICER1, PYGB, MIR3615, NUP62CL, MOB4, PHF3, PCDHGA3, NAP1L2, IFIT2, BMPR1B, PMF1-BGLAP, PLEKHB1, C1orf220, RRM2, FBXO41, RPL23AP53, HDAC3, CD82, GGA2, HOOK1, MAN2A1,
GBE1, NOC3L, GFI1, ARFGAP2, RNFT2, CERS2, CACNA1H, MIR3165, NR2C2AP, PTPN21, ERO1B, DERA, GCSH, RBM34, ALG12, KIRREL3, IZUMO1, IL1RAPL2, GATD1, HES4, CCDC42, HSP90AB1, PPM1K, CD63, MGAT1,
HERC2P2, FADS3, CORO7, BLVRB, MIRLET7I, NXPH2, INSIG1, RIPPLY3, BCRP2, CFAP58, EEF1B2, FNTB, HINFP, EPHA5, ADCK1, C3orf80, LHCGR, LRSAM1, ACAA2, ANKRD44, NFKBIL1, ABI2, DCUN1D5, BIK, BKGD,
CALB1, RHBDL2, MIR3960, MIR425, H2BC4, PUS7L, HOXD10, KDM8, EPB41L2, ANGPTL2, CDK5, HDAC2, NFKB1, ITPKA, DYRK1B, MIR4323, FBXW5, ABHD15, OGFRL1, CHAF1B, KCNQ3, MIR3150A, LARP1, RPL23, LINC01600,
GABRE, CKAP2L, DUSP19, RHOC, NLRP2, ERCC6L2-AS1, LOC646762, INO80E, KLHL1, HCRTR1, C1orf116, MAVS, FAM13C, C9orf72, RPSA2, MIR4659A, H4C9, AP1S1, DNAJC9-AS1, F8A1, NDUFS4, ARRDC4, ZBED11, SAC3D1, NOL10,
MT1G, MEIS2, CSAD, CCNE2, ANKRA2, MIMT1, PPIEL, CEP250, APPL1, BSG, LIN52, MTTP, ITFG1, GLG1, C14orf93, PDZD7, POLD2, PTPN2, DGCR6, PHF11, MPPE1, LINC00324, RNF6, MRPL17, DAB1,
GDF6, FLI1, IRAK2, H2AZ2, COPS7B, COL6A3, FOLH1, PTPN12, KDSR, PCDHB6, PDGFRL, IHH, PTP4A2, NKD2, ASL, SACK1G, MIR661, PIGS, ORMDL2, LINC00574, ARL16, DNAL4, NPL, RAB3IL1, MYB,
OGG1, PTS, PAXBP1, PHLDB3, CLEC18B, RNASE4, MIR4721, BAZ2B, LRRC75A, AKR7A3, PYY, BIRC3, POLG2, ARMC2, C11orf65, BCAM, MAD2L1BP, PRRT4, RAB3B, PYCR2, POLR2I, CORO1C, BEX1, LMCD1, SCARNA16,
HSF4, EEF1DP3, DDX59, ADGRG6, DRC7, SANBR, MOV10, ATAD2, CLASRP, CFAP92, RAB5A, IDH3G, RELB, PROK2, PSKH1, LRRCC1, PLEKHG2, NTMT1, LOC283731, FST, NF1, CHCHD4, RBPJ, SINHCAF, GK5,
NOMO2, IHO1, MIGA2, DUSP10, HDAC7, C16orf95, ALDH6A1, GTF2H2C, PPP1R42, BDP1, ADAMTSL5, LOC442497, PDAP1, LOC100288974, MESD, FGF7, PAAF1, JAGN1, ARHGAP29, EFCAB10, KCTD3, PWP1, CD14, IL13, H1-1,
MICU3, FGD6, CHST9, CNIH3, LUC7L3, KIAA2013, KCNE3, GFM2, ATP8B1, ADD3, DAPK3, PRRC2C, RGS9, CNST, ASCC2, IK, BECN1, HACL2, NUS1, CBY1, CHGB, MIR449C, HOXA10, LOC150776, CCDC144CP,
DCXR, EIF2AK3, TIMM29, DDX52, DEPP1, DDB1, NRARP, FLNC, RPL21P28, FIMP1, BNIP1, H2BC9, RALGAPA2, CIITA, IER3, PNMA1, FBXO46, CTSB, KCNA3, MGMT, FABP6, EBF3, FAM168B, DDX19B, IP6K3,
MYZAP, ERAL1, DNA2, DHX38, H1-2, IL20RA, CYGB, LOC283683, FAM24B, MAOA, PARN, CASTOR1, CNN3, NOP2, PDIA6, GCHFR, KITLG, SACK1H, CCDC92, FABP3, COL6A2, BRSK2, OSBPL9, BLOC1S3, MIR30A,
NCKAP1, FBLL1, MYLK, CALCB, RHBDD1, GPR161, RNF212, EEF2KMT, PATL1, RBBP7, AMFR, HMG20B, OSGEP, ERH, RAPGEF1, SCML4, RTP4, NDEL1, NBL1, FAM222A, PRPF40A, PAQR7, MAP6D1, DENND4B, DNAJB6,
CCDC87, FAM13B, PPP1R15B, ERGIC2, HOXA1, ARMC5, HMGCLL1, GASK1A, PPP1R9B, ENTPD3-AS1, ERI2, LRRC73, IFT172, DBI, PLCD4, EIF4G3, CITED4, B3GALT5-AS1, CARMIL2, LINC00265, LEMD2, JMJD8, HDAC10, SCUBE2, H3C7,
FXYD7, ARHGEF9, MARCHF10, ALKBH3, NSUN4, RSRC2, LEKR1, GTSE1, MVD, LTA4H, CPSF1, RTCA, RBMX, JRK, MTURN, INHBA, ILDR1, FHL3, FOXN3, MDH1, GTF3C5, NACC2, CEP57, CASC3, C5orf52,
ECH1, LOC100133315, ANKMY2, H2BC15, MLST8, NSRP1, HMG20A, LENG1, METTL25B, MED13, ERCC8, PRDM5, ATP6V0E2, PPP1R36, FBXO8, MTMR2, CHMP5, BNC1, BGN, LAD1, MIR1248, GEM, ICA1L, MCM5, CCDC83,
CMPK1, MRPL44, ARPP19, PRAME, MIR10A, GNE, PON2, BBX, GPR137C, PKD1, NANOS1, LITAF, ARHGAP11A, PIGO, GRTP1, ATAD3A, PDLIM1, INHBE, MAPKAP1, GIGYF2, SCAMP5, DDX43, ARPC2, MYRF-AS1, ENSA,
CHCHD10, PCNT, RAB8A, FRG1BP, OTX1, ADAMTS12, LHB, ITM2A, CDIP1, MPV17L2, RNPC3, KCND3, INPP5B, COLEC12, CHMP3, EWSR1, ADARB2, FAAH, CALB2, S100A13, DLX1, LGALSL, LY6S-AS1, DUS3L, RAD51AP1,
HNRNPA1, H6PD, IFI27, OXTR, ALKBH2, DNMT3B, AIG1, CNGA3, ATP10A, RBM12, COL9A2, ATP5PO, NSUN5P1, RNGTT, BASP1-AS1, ICMT, FGD1, KREMEN2, NINJ2, RGS2, CENPN, CRTC3, GSTP1, CNTN1, MND1,
PLXNA4, MATN3, PSMD6, HMGCL, ERICH1, MYO6, ALDH2, FAM89A, PAPLN, NARS2, LMOD1, MVP, RELL2, PLK2, KDF1, HSD17B7, LINC02249, ENPP1, LINC01547, CIB2, PLXNA2, CDC20, MAFK, CATSPERE, NUDCD2,
ARFGEF1, EPHB4, GPHRA, CFLAR, IGFBPL1, C15orf62, POU3F2, OARD1, HACD3, EXOC1, PLEKHG4, NDUFAF8, CREBZF, RPL10, NDP, MIR1184-1, ABCC5, DBNDD2, LTO1, DNAAF6, ARHGAP4, MANBAL, CREB3L4, MAPK1IP1L, LOC286190,
CC2D1A, LNPEP, FARP2, GRIA1, RABGAP1, PIGQ, LRRC10B, L3MBTL4, LRRN4CL, ACTG1, RBM39, ESRRA, KCNH4, DUSP8, LINC00475, FAM174A, ADGRA3, FLII, MIR639, PLD2, CORO6, HSD11B1L, PMS2P3, FASTKD1, ARX,
NCAPD2, ABCC6P2, CDON, GLB1L3, CFAP298, CAPN1, H2AC20, GATM, LOC728752, DYNC2H1, DEF8, NDUFB1, MIR663B, NPY1R, NKAPD1, LTBP3, MOB2, AGPS, ARPC5L, PYY2, MMGT1, TENT2, BNC2, CKB, RNF175,
CCDC77, RPS6KB2, CTDSP1, LINC00028, MEMO1, RPS28, FBXL7, ADRA2C, CLCN6, NHEJ1, MTFMT, MRPS24, DISP1, ITPKC, MIXL1, TMEM277P, MEX3A, MNX1, ESCO2, NUDT16L2P, CSGALNACT2, MTPN, RLF, POM121, FIZ1,
MRPL22, PRPF38B, COL6A4P1, AMMECR1L, GLOD4, ABHD8, FTSJ1, NUBP2, FAM185A, ANKRD37, RRP36, IL17RA, LDLR, CFAP221, GMDS, RAD51AP2, MRPL33, CUTC, AADAT, DHCR24, CDK2AP2, RPL22, CLDN25, SCEL, AS3MT,
GBX1, NAALAD2, ICE1, PLD5, SALL2, PIP5K1B, CHRNA5, NOL7, CACNA1B, NAGS, G6PC3, CCNA1, RNF138, MIR4434, MIR4466, CDYL2, MIR4469, ARMH4, KCNC4, B4GALNT2, RNF215, ELMO3, CCR10, LOC100130987, PHOSPHO1,
ATL3, EIF5A2, INSM2, CAPNS1, HS3ST1, FAM218A, HES7, ABHD14A-ACY1, ESPN, LYPLA2, MRPL12, NIPSNAP3B, FOXQ1, GBX2, MCF2L-AS1, EIF3D, NUP42, MMP17, CHD1L, PTP4A1, PLPP3, MSC, C19orf53, LOC151174, B9D2,
PDCL3, LOC729970, EIF1B, MTERF2, C2CD5, ING3, FAM133A, NDRG4, LMNB2, DNMT1, LHX1, ANO9, HEXB, NME3, CENPC, NDFIP2, CWC25, PPP1R3B, CASZ1, DIAPH1, PNKD, PPRC1, HNRNPR, PGM2L1, DOCK3,
KCTD6, MED12L, GTF2E2, NDUFB10, CABIN1, ECSIT, CRELD2, KATNIP, HUS1, MRPS12, ITCH, GSTA4, CXCL1, RAB2A, CEP19, MIR933, RIBC2, EFL1, LIPA, CZIB, DEPDC5, FKBP9, LMO3, PKN3, ADAMTS14,
MTSS2, ABHD14A, MSN, ANKS3, FKBP1B, CYB5R2, LRRC8B, LRRTM3, MREG, CABLES2, LYPLAL1, CDC45, NPM1, RBCK1, HPF1, GMIP, FAM120A, LYSMD2, CFAP20DC, FGF5, ATXN1, MRPL30, BEX2, CPSF6, CAGE1,
POLR2H, LOC283335, ADGRL4, RALYL, GATAD2B, F5, CELSR3, ADPRH, GLRX, ILF3, BATF3, CHPF2, SLC66A3, GDF1, NRSN2, PDCD6IP, DNTTIP1, LHPP, MIR1915HG, CHURC1-FNTB, KHSRP, OPLAH, PRDX6, BBLN, CXXC4,
BSDC1, CHCHD3, FGF9, GLO1, CAHM, MIR106A, GALNT14, CLBA1, CEBPA, ABCC10, DMAP1, GTSE1-DT, NSFL1C, ETFRF1, RWDD3, GJB3, CSNK1G2, NLE1, AKAP13, MNT, MAN1A2, CABLES1, MIR4674, BAK1, PRECSIT,
C11orf68, LOC100129046, COX5B, MSRA, HSDL2, HOXD8, LRP10, RSPH9, MIR4515, PTGES, JPH2, RPL24, AMOTL2, HPS6, JAK1, DVL2, CEP20, LOC100128076, C5orf24, LRRC36, FOXP4, ANKRD35, IGSF3, BCAS3, AIFM2,
RFX1, FGF13, SARAF, PLAGL1, RPUSD3, GPR3, FYCO1, ITGA1, NEMF, FIGNL1, IMMT, NR4A3, LINC00303, APAF1, NOP56, GIPC1, MPP2, BCL2L15, IWS1, RAB3A, HK2, RAB40B, SDF4, COX6B1, NINL,
CASP7, RBM25, STN1, RAD51D, OPN3, NXPH4, MST1L, BBS1, RTN4R, DDX41, RER1, NDUFC1, DPP3, MAP1LC3B2, EPB41L4A, LOC100499484, AR, LRRC3, EMX2, FNBP1L, FOXA2, ANKRD19P, GAMT, TMEM94, IQSEC2,
MLYCD, CEP68, CCNB1, MICAL3, CCDC25, CBX8, PPARA, GOLIM4, FGFR3, EXTL3, PACSIN1, MVK, RAB18, NDUFA7, LOC729609, CDH4, AK9, CREBRF, ELAVL1, RASSF8, CHD6, DPP9, GLUL, FBXO9, BMP1,
CCNL1, AUP1, CENPM, CCDC38, PPP1R8, RTN4RL1, CNMD, GALNT12, RNF216, BLOC1S6, KCNT1, ANKDD1A, CAMK2G, CERT1, LOC100506469, C1GALT1C1, MAN1A1, LOC654342, CPA4, CNOT2, HOTAIRM1, KLF1, RPS6KA2, MIR4673, RETSAT,
MRPS26, LINC01546, NDUFS1, CACFD1, IRAK3, HS3ST4, MPZL3, RASSF10, DDX23, PNPLA7, DANCR, SART1, GPR153, NUDC, SDHD, GID8, MKNK2, GAA, CCNH, RAB11FIP2, KIF4B, ABHD2, CDC23, HMGN5, DCUN1D1,
LRRC26, GAD1, SART3, SCARNA13, AGPAT3, HMGCS1, MARCHF3, NBEA, MIR3917, CALM2, AUTS2, PRORP, EMC2, RIPOR1, LINC02693, PSMC4, MCM9, RGN, NUDT11, FBXO24, FES, CDC37L1, H2BC10, CEP41, OGFOD3,
LOC100287846, CRNDE, TASOR2, LZTFL1, RCC1, PPFIA2, ANXA11, ZNG1E, COBLL1, RTKN2, PPP2R3C, LHFPL6, MIR4497, OLA1, NDUFB4, RHOT2, KHDC1, MAPT, KLF2, ACAD11, PROCA1, MUM1, HCRT, NDUFAF1, CYS1,
DGKG, ANKRD13D, PSMC1, RPL32P3, LARGE1, C1orf74, NR2F1, CSDE1, H2AC14, RAPGEF6, BMS1P1, HYMAI, KCNMB4, PDXK, ANKRD13B, MTMR8, HSPE1, NOM1, MFGE8, ACBD7, CAB39L, COA3, FAM169A, CD59, KLF16

Gene set: H3K4me3_epithelial cell of proximal tubule_hg19_2
